Organism: Rattus norvegicus
Source: Gene Ontology annotations
Aspect: biological process
Evidence codes: IDA direct assay; IEA electronic annotation; IMP mutant phenotype; ISO sequence orthology; ISS sequence or structural similarity; TAS traceable author statement

Genes annotated directly (7):
- Cartpt (CART prepropeptide): involved in, IDA PMID:20116848
- Chrnb2 (cholinergic receptor nicotinic beta 2 subunit): acts upstream of or within, ISO
- Grin2b (glutamate ionotropic receptor NMDA type subunit 2B): involved in, IMP PMID:40827489
- Il18 (interleukin 18): involved in, TAS PMID:11506998
- Il6 (interleukin 6): involved in, IMP PMID:12667648
- Kcna2 (potassium voltage-gated channel subfamily A member 2): involved in, IEA; ISO
- Parp1 (poly (ADP-ribose) polymerase 1): involved in, ISS; ISO

Further genes annotated to more specific terms (15):
- Adora1 (adenosine A1 receptor)
- Ada (adenosine deaminase)
- Ptger4 (prostaglandin E receptor 4)
- Mtnr1b (melatonin receptor 1B)
- Ghrh (growth hormone releasing hormone)
- Ptgdr (prostaglandin D2 receptor)
- Ptger3 (prostaglandin E receptor 3)
- Npy2r (neuropeptide Y receptor Y2)
- Casp1 (caspase 1)
- Ptger1 (prostaglandin E receptor 1)
- Ghrl (ghrelin and obestatin prepropeptide)
- Ptger2 (prostaglandin E receptor 2)
- Alb (albumin)
- Ptgdrl1 (prostaglandin D2 receptor-like 1)
- Ghrhr (growth hormone releasing hormone receptor)

GO term: regulation of circadian sleep/wake cycle, non-REM sleep
Any process that modulates the frequency, rate or extent of non-rapid eye movement sleep.
Identifier: GO:0045188
Synonyms: regulation of non-REM sleep
Parent terms: is a regulation of circadian sleep/wake cycle, sleep
Regulates: regulates circadian sleep/wake cycle, non-REM sleep
Child terms with annotated genes: negative regulation of circadian sleep/wake cycle, non-REM sleep (3); positive regulation of circadian sleep/wake cycle, non-REM sleep (12)
